Organism: Caenorhabditis elegans
Source: WormBase anatomy annotations

Genes expressed here (4):
- rad-54.L2 (Helicase ARIP4;Helicase ATP-binding domain-containing protein): WBPaper00040986 | enriched, WBPaper00061340
- hcp-3 (Histone H3-like centromeric protein hcp-3): enriched, WBPaper00061340 | uncertain, WBPaper00005281
- elt-6 (Transcription factor elt-6): WBPaper00004833
- egl-18 (Putative transcription factor egl-18): WBPaper00004833

Genes expressed here: WBPaper00040986 (10):
- lin-26 (Transcription factor lin-26)
- R144.3 (C2H2-type domain-containing protein)
- ceh-41 (Homeobox domain-containing protein)
- ceh-21 (Homeobox protein ceh-21)
- eef-1A.1 (Elongation factor 1-alpha)
- dhhc-10 (Palmitoyltransferase)
- sup-37 (C2H2-type domain-containing protein)
- myrf-2 (Myelin regulatory factor homolog 2, N-terminal)
- attf-4 (AT hook-containing protein attf-4)
- nhr-49 (NR LBD domain-containing protein;Nuclear hormone receptor family member nhr-49)

Genes expressed here: enriched, WBPaper00061340 (298):
Y47D3A.1, ttr-54, sto-1, tbx-2, W03F9.4, C05C8.5, JC8.7, W03G11.4, vet-6, C24H12.1, cyk-1, gmn-1, cest-17, his-24, F56B3.4, lem-3, zeel-1, skr-21, R04E5.9, C09G12.17, Y75B8A.18, hda-2, W10D9.1, col-99, Y94H6A.3,
mnk-1, drsh-1, M03B6.4, ruvb-1, cpsf-2, T28D9.1, fbxb-37, C03D6.9, pot-3, C01G10.10, C06B8.7, Y66D12A.24, K11D12.12, cpn-1, sys-1, T28C6.10, F44F1.6, spdl-1, cyn-10, F40G9.15, cyb-1, ced-4, arp-6, C16C8.17, cdl-1,
T02E9.5, kbp-2, lin-9, blos-9, ina-1, F39B2.5, Y17D7C.2, C39B5.2, T04D1.2, wapl-1, C50B8.4, F54D5.5, C06A5.12, tgt-2, papl-1, C08F1.6, hex-2, Y57A10A.31, F43C11.10, tsp-13, pigs-1, ppm-1.D, mig-14, ssna-1, R02C2.1,
ntl-2.2, Y37A1A.4, fer-1, nlp-67, set-3, smrd-1, adsl-1, F33H2.6, ces-1, ZK1053.4, C46C11.4, R09E10.5, C34F6.5, rabr-1, C14B9.2, F56A8.4, fbxc-23, irld-17, fbxl-5, F28B4.4, F14B4.1, snpc-3.4, C01A2.1, gos-28, T28A11.22,
C47D12.4, D1022.4, F40G9.6, fbxb-45, cec-3, C48D1.1, atg-4.2, C06E1.1, F40G9.5, T26C12.3, ref-2, ule-2, cest-34, bub-1, rsa-2, Y54F10AM.11, mau-2, epc-1, his-32, T12G3.4, C51E3.10, F48E3.6, lim-7, hrpa-1, ubc-1,
taf-1, M57.2, algn-2, mlst-8, polk-1, T24H7.8, eya-1, Y17G9B.11, pash-1, F21D9.1, knl-2, pha-4, lon-2, W05H12.4, ugt-57, fbxc-34, C14B1.2, sfxn-2, T05H4.11, ceh-60, enpl-1, gadr-3, fbxb-41, fbxc-51, T10E9.2,
Y53G8AR.5, C54G4.9, bath-38, dma-1, lam-3, eyg-1, his-60, flh-3, Y51H7C.10, ceh-53, F21D9.11, C40A11.6, Y47G6A.31, Y46G5A.8, T05H10.4, wdr-83, smg-3, chd-3, gem-4, duxl-1, sem-5, C40A11.4, C45B11.6, F10C1.9, C08F1.10,
mnm-2, C13F10.6, F10E9.11, mix-1, skr-20, ced-8, T05F1.4, his-31, R04F11.3, F54D5.9, fbxb-70, ztf-11, F28F8.7, rbm-42, F13A7.14, inpp-5K, F59E12.1, C05A9.2, fbxc-25, cdk-1, C05D11.1, ugt-61, hil-2, ZK512.1, rab-8,
Y73C8B.2, ngn-1, T04H1.5, tcl-2, F40G9.14, rib-2, F10C2.5, F54H12.7, pir-2, C45G7.4, T06A10.107, Y82E9BR.17, trul-1, ceh-34, hlh-14, T04A8.8, fdgt-2, tmed-13, pro-1, gsox-1, pigt-1, fbxb-77, gpn-1, T28B8.1, F26E4.7,
fdx-2, C03H5.7, hlh-2, C34C12.2, C40A11.2, T16A1.10, C03C10.2, nop-1, Y71F9AL.6, uev-3, daf-2, atz-1, T03F1.6, lat-1, ZK836.3, his-55, K11G12.6, K09A9.8, Y49E10.21, egl-46, hmg-1.2, egg-3, Y45G5AM.7, hira-1, gcna-1,
rom-5, hil-3, mdf-2, egl-44, cya-1, F26F4.8, Y38F2AR.12, B0432.10, C06C3.7, chat-1, adah-1, H25P06.5, T13H5.8, F58G1.2, fbxc-40, ric-8, C24H12.2, ergi-1, R05D3.8, dnj-27, glit-1, rhi-1, rfp-1, mog-5, F46C8.3,
F28H1.1, fbxb-66, dph-1, C40A11.3, air-2, fcp-1, C14C10.2, Y51H4A.1, htz-1, pigv-1, tebp-1, ins-2, dsh-2, C15F1.5, F57B10.8, fbxc-36, ify-1, chaf-1, Y46G5A.7, ZK899.2, alkb-8, T24C2.3, nhr-136

Structure: ABaraapapp
embryonic cell
Identifier: WBbt:0005999
Parent terms: is a embryonic cell
